# Abnormal metaphyseal vascular invasion

Organism: Homo sapiens
Source: Human Phenotype Ontology gene annotations

Genes with this phenotype in their diseases (1):
- TRPV4 (transient receptor potential cation channel subfamily V member 4): metatropic dysplasia (OMIM:156530)

Identifier: HP:0003562
Parent terms: is a Abnormal metaphysis morphology
